Curated Gene Ontology annotations of one organism
Evidence codes: EXP inferred from experiment

extracellular region (cellular component, GO:0005576)
- P80719 (Potassium channel toxin alpha-KTx 6.2): located in, EXP PMID:9022673
- P0DY15 (Antimicrobial peptide Smp43): located in, EXP PMID:23998939
- P0DY18 (Scorpine-like peptide Smp76): located in, EXP PMID:32435168; located in, EXP PMID:23998939

Organism: Scorpio palmatus
